Organism: Mus musculus
Source: TFLink, small- and large-scale evidence

Targets (5):
Ngfr, Spint1, Ctsl, Fasl, Ifngr1

Transcription factor: Egr3 (early growth response 3)
